Organism: Dictyostelium discoideum
Source: Gene Ontology annotations
Aspect: molecular function
Evidence codes: IBA biological aspect of ancestor; IEA electronic annotation; ISS sequence or structural similarity

Genes annotated directly (2):
- ileS: enables, IEA; ISS; IBA
- mileS: enables, IEA; IBA

GO term: isoleucine-tRNA ligase activity
Catalysis of the reaction: L-isoleucine + ATP + tRNA(Ile) = L-isoleucyl-tRNA(Ile) + AMP + diphosphate + 2 H+.
Identifier: GO:0004822
Synonyms: isoleucyl-tRNA synthetase activity
Parent terms: is a aminoacyl-tRNA ligase activity
